# postsynaptic density, intracellular component

Organism: Macaca mulatta
Source: Gene Ontology annotations
Aspect: cellular component
Evidence codes: IBA biological aspect of ancestor; IEA electronic annotation

A network of proteins adjacent to the postsynaptic membrane forming an electron dense disc. Its major components include neurotransmitter receptors and the proteins that spatially and functionally organize neurotransmitter receptors in the adjacent membrane, such as anchoring and scaffolding molecules, signaling enzymes and cytoskeletal components.

Genes annotated directly (3):
- PRR7 (proline rich 7, synaptic): is active in, IBA
- PSD (pleckstrin and Sec7 domain containing): located in, IEA
- TANC1 (tetratricopeptide repeat, ankyrin repeat and coiled-coil containing 1): is active in, IBA

Genes annotated directly: is active in, IEA (5):
- CTNNB1 (catenin beta 1)
- DLGAP2 (DLG associated protein 2)
- FABP5 (fatty acid binding protein 5)
- GRID2IP (Grid2 interacting protein)
- PTK2B (protein tyrosine kinase 2 beta)

Identifier: GO:0099092
Parent terms: is a postsynaptic specialization, intracellular component; part of postsynaptic density
